Organism: Homo sapiens
Source: Human Protein Atlas

Genes (24):
- FERMT2 (FERM domain containing kindlin 2)
- CDC42EP2 (CDC42 effector protein 2)
- MYH10 (myosin heavy chain 10)
- MYH14 (myosin heavy chain 14)
- CDC42SE2 (CDC42 small effector 2)
- PALM (paralemmin)
- SHROOM3 (shroom family member 3)
- LST1 (leukocyte specific transcript 1)
- FN1 (fibronectin 1)
- MYH9 (myosin heavy chain 9)
- PARVA (parvin alpha)
- CDC42SE1 (CDC42 small effector 1)
- SLC26A5 (solute carrier family 26 member 5)
- EZR (ezrin)
- CYFIP1 (cytoplasmic FMR1 interacting protein 1)
- CDC42EP4 (CDC42 effector protein 4)
- CDC42EP3 (CDC42 effector protein 3)
- FBLIM1 (filamin binding LIM protein 1)
- ITGA7 (integrin subunit alpha 7)
- CDC42EP5 (CDC42 effector protein 5)
- EPB42 (erythrocyte membrane protein band 4.2)
- SPTA1 (spectrin alpha, erythrocytic 1)
- GAS2 (growth arrest specific 2)
- PDPN (podoplanin)

Gene class: Cell shape
